Organism: Danio rerio
Source: Alliance of Genome Resources disease annotations
Evidence codes: IEA electronic annotation

Associated genes (1):
- il10 (interleukin 10): marker via orthology, IEA based on IL10 (Hsa)

Disease: ocular tuberculosis
A tuberculosis that is located in some eye, has material basis in Mycobacterium tuberculosis, and has symptom inflamed eyes.
Identifier: DOID:0070344
Synonyms: ocular tuberculoses
Parent terms: is a tuberculosis; is a Bacterial Eye Infections
